PRKCQ (Homo sapiens): relations recorded in curated interaction databases

PRKCQ interacts with AKAP1 (BioGRID) [PMID 34079125]; AKT1 (BioGRID/HPRD) [PMID 7811263, 11410591]; ALK (BioGRID) [PMID 14968112]; BCL10 (IntAct/BioGRID) [PMID 17363905, 20164171]; BTK (IntAct/HPRD) [PMID 11788586]; C2CD2L (IntAct/BioGRID) [PMID 28514442, 33961781]; CARD11 (BIND/IntAct/BioGRID/HPRD) [PMID 14673152, 16356855, 19706536, 20164171, 21157432, 22528498]; CASP3 (HPRD) [PMID 9252332]; CBL (BioGRID) [PMID 10358153]; CCNA2 (BioGRID) [PMID 33961781]; CD28 (IntAct) [PMID 21964608]; CEBPZ (HPRD) [PMID 10636891]; CHUK (BIND/BioGRID/HPRD) [PMID 15802604, 17363905, 20164171]; CISH (HPRD) [PMID 10727460, 12618484]; CRY1 (IntAct) [PMID 23133559]; CUL3 (BioGRID) [PMID 35563538]; DEF6 (IntAct/BioGRID) [PMID 26186194, 28514442, 33961781]; EED (BioGRID) [PMID 24457600]; FKBP5 (BioGRID) [PMID 35271311]; FYB1 (BioGRID) [PMID 20164171]; FYN (IntAct/BioGRID/HPRD) [PMID 10383400]; GLRX3 (IntAct/BioGRID) [PMID 10636891]; GRM5 (HPRD) [PMID 15894802]; GRP (IntAct) [PMID 23352416]; HABP4 (HPRD) [PMID 14699138].
PRKCQ interacts with HSF1 (IntAct) [PMID 23352416]; HSP90AA1 (BioGRID) [PMID 22939624]; HSP90AB1 (IntAct) [PMID 22939624]; ICAM3 (HPRD) [PMID 9268366]; IKBKB (BIND/BioGRID/HPRD) [PMID 11120819, 15802604, 17363905, 20164171]; IKBKG (BIND/BioGRID/HPRD) [PMID 15802604]; IRS1 (HPRD) [PMID 15364919]; JUND (BioGRID) [PMID 16264271]; KCNA5 (BioGRID) [PMID 22547057]; KIF23 (BioGRID) [PMID 31586073]; LAMP2 (BioGRID) [PMID 34079125]; LAMP3 (BioGRID) [PMID 34079125]; LCK (IntAct/BioGRID/HPRD) [PMID 10383400, 10652356, 21964608]; LCP2 (IntAct) [PMID 21983831]; LYN (HPRD) [PMID 11358993]; MALT1 (IntAct/BioGRID) [PMID 17363905]; MAP3K7 (BioGRID) [PMID 17363905, 20164171]; MAP4K3 (IntAct) [PMID 21983831]; MARK3 (IntAct/HPRD) [PMID 8816492, 17363905]; MEF2A (IntAct) [PMID 20178747]; MSN (HPRD) [PMID 9516463]; MTCH1 (BioGRID) [PMID 32877691]; NR2C2 (BioGRID) [PMID 30463901]; PDPK1 (BIND/BioGRID) [PMID 15802604]; PELI1 (BioGRID) [PMID 35058288].
PRKCQ interacts with PKM (IntAct) [PMID 24606918]; PLEKHA4 (BioGRID) [PMID 31091453]; PPT1 (BioGRID) [PMID 26217791]; PRKCD (IntAct/BioGRID) [PMID 23455922, 32707033]; PRKCZ (IntAct) [PMID 17588663]; RAB2A (BioGRID) [PMID 34079125]; RAB7A (BioGRID) [PMID 29360040]; RASGRP3 (BIND/BioGRID/HPRD) [PMID 12730099]; SELL (BIND/BioGRID) [PMID 15192100]; SHFL (BioGRID) [PMID 33961781]; STK39 (HPRD) [PMID 10980603, 14988727]; TAL1 (BioGRID) [PMID 10383400]; TRIM67 (BioGRID) [PMID 36215168]; VAV1 (BIND/BioGRID/HPRD) [PMID 10725744, 14673152]; WIPF1 (HPRD) [PMID 12504004]; YWHAG (BioGRID/HPRD) [PMID 10433554]; YWHAQ (BioGRID) [PMID 8816492]; ZNF24 (IntAct/BioGRID) [PMID 28514442, 33961781].